cranial suture morphogenesis
Bos taurus, Gene Ontology annotations

The process in which any suture between cranial bones is generated and organized.

Identifier: GO:0060363
Parent terms: is a craniofacial suture morphogenesis
Aspect: biological process
Evidence codes: IEA electronic annotation

Genes annotated directly (1):
- TWIST1 (twist family bHLH transcription factor 1): involved in, IEA
